Organism: Saccharomyces cerevisiae
Source: YeastEnrichr library PPI Hubs BioGRID 2018
Set type: interaction partners of the named gene

Genes (711):
MDM32, RAD34, SNF8, WRS1, PEX13, FAP1, VAN1, ENV9, DIC1, YOL057W, PKH1, SIP1, RSC8, YML096W, HSH155, SER33, CCW12, ANT1, LSM4, HTB2, RPA190, BBC1, ADE3, GPM1, FAR1,
TOM71, GCN1, MCM6, PET130, ERG6, PRT1, CCT8, ATH1, DPM1, APE1, RSC2, SIP3, RPP1, RPL7A, ARP3, RPC34, TRS65, TVP38, NHP10, ATG19, MLP1, TIF2, SSB2, DCP2, ATG29,
CRN1, URB2, GND1, TOF1, YEL077C, GRC3, SDD3, UTP13, OCA5, OXP1, TCB2, YCR043C, YPR089W, PAL2, RCL1, RGA2, APM2, PFK1, HYP2, SCC4, SNF4, PDR5, KIN2, LSB3, TOM1,
ARO1, GVP36, ELO3, EIS1, ZDS1, ARO4, YOL075C, POL1, CEX1, DPS1, PNT1, ETR1, CDC37, MAD1, RPS7A, RSC6, MEC3, HPR1, MCM3, PIL1, CRM1, GNP1, THI73, YBT1, HSP78,
MCM5, ECM16, EKI1, MRPS28, PXA1, PCL7, TSC11, IXR1, PHB2, VBA5, SPP382, RRP5, RPS5, TIF1, SMC1, NEW1, SHM2, BMS1, DNA2, DBP6, DBP2, YLR001C, ORM2, TPS1, TYW1,
YRM1, MLP2, ABF2, SSE2, UTP25, GPI13, GLC7, SXM1, CDC48, NUP1, UTP15, FAS2, PNC1, TIF3, RPS20, SMC3, FPR3, PUF3, HSP42, GRX2, ACT1, MAS2, NFT1, LDS2, APE2,
YIG1, SCD6, TEF4, SEC10, HSP104, RPC82, FMP10, MNN2, EMW1, HAT1, FLC2, RPP2B, HSC82, CAB4, MCM4, RAD4, RPL32, SOV1, SWP1, ZUO1, PPZ1, TCB1, IRC22, ZRG8, ECM5,
SAM1, GID7, SPT21, SST2, YEF1, SET2, RPL8A, RTT107, CWC22, PEP8, ROM2, SNT2, UTP21, PHO91, DFG5, DIS3, TRR1, CYS3, CWC27, BAP2, VPS29, RLP7, NAN1, TRM732, ZEO1,
RAD27, CPR6, EAF1, TOF2, VPS21, RAX2, SSA4, TKL1, RIM4, RPC40, YAF9, PMT4, MFT1, KRE33, TSL1, CLB2, EMP24, UME6, URA7, QRI1, PER1, PUF2, EFT2, SIW14, MPC2,
KIN1, RPL26B, REX4, SIR1, ESC1, RPL36B, SEC72, PWP1, BMH2, TUB3, ASR1, VPS9, GPP1, ADO1, POM33, UBP2, RPS4B, RPT6, GLO1, HOS4, GAD1, TAL1, SKG3, PNP1, RPS8A,
TSC13, TDH3, HTZ1, RPL7B, POB3, GLN1, EFB1, RTN1, ALB1, PRP19, CDC73, BIT61, GDS1, GPM3, PAT1, TOP2, TPS2, HXT7, PFD1, GGA2, CHD1, YHL008C, TRX2, PMD1, MDR1,
SNP1, IGO1, SUP35, RPL19B, BLM10, AHA1, ANP1, THS1, UGP1, RET1, EGD1, SEC21, COX9, ASN2, PST1, ADH6, YAP3, PAN5, IES1, PRP8, ALE2, ENO2, BRE2, DGK1, ERG2,
RPL15B, NGL2, PRM9, ULP2, MNN10, BZZ1, YGR130C, RPH1, EPS1, SEC1, EAF3, CGI121, VPS16, SPT16, MID1, RFC1, CSN9, ORC1, RFX1, STI1, SNF1, OTU1, AIP5, MET18, PYC2,
SYT1, PDR12, PRS5, CCS1, YMD8, UTP4, SNQ2, PSA1, MAM33, UTP10, RPL13A, FPR2, YTA7, UTP22, CHS5, URB1, GSY1, ELO2, FAS1, NTO1, SQS1, CKA2, UBA4, SSA1, GLY1,
ERG4, VID24, YBR287W, YHM2, PHO90, NDC1, MSD1, NUP2, SRO9, ARO2, COX11, LPL1, MSH6, SPT6, LYP1, HSE1, INA22, SRS2, MCM7, SMC2, HSH49, ATP11, RPS18A, GZF3, SYG1,
VIP1, TFB4, LPD1, RAD1, BFR1, CBR1, PAP1, HMO1, SNU114, NTH1, RRP12, SKI2, SSA3, VPS54, LYS20, YDJ1, REG1, GSF2, RPL30, ERB1, MCA1, BMH1, CCT6, COG7, VTC2,
RSP5, NYV1, NSR1, SRB4, RRP7, MNN11, SLS1, SWH1, KAP95, CWH41, SDS22, HOC1, CDC28, NUP49, RBD2, SCH9, NUP60, CCL1, INA1, YHC1, HDA1, TRX1, RPL24A, RPB2, JIP5,
VPS70, LOA1, DST1, TOP1, KAR2, MEF1, SPC19, HRB1, FIP1, MRD1, YHL026C, SRP40, TRP5, TOK1, NCP1, ADE16, SHR3, UBP13, MAP1, TAZ1, YEF3, ELO1, AMD1, ACO1, YRA1,
YCX1, HDA2, SMT3, NMA2, MET5, PMP1, ENO1, ASF1, TTI1, SIS1, KRE6, GIC1, SSZ1, VPS52, MES1, INP52, RRP4, DAK1, RPL4A, ADH1, SER1, MAK21, SSC1, CTF4, TRS120,
RPS11B, FKS3, NAT5, SFB2, MSH1, LCL3, CFT1, HPA2, ILS1, MYO3, SSA2, MIC26, SIR3, RNR2, GRE3, SSE1, MMM1, PFK2, HIR2, RGR1, GRE2, VPS35, KAE1, YMR099C, DUG2,
NRD1, RPN11, DIA2, NPA3, TDA3, YKR104W, NAP1, GLK1, FZO1, DGA1, DSN1, STE20, RPL8B, RPT4, IFM1, SAM37, GFA1, RPS14B, SPC110, ZNF1, PSP1, KAP123, ACS2, STV1, GIS2,
RPL35B, STM1, DBP7, TUB1, PUS1, RPL2A, BRE1, OPT1, PSG1, RPS1B, SEC5, MYO5, SFC1, ASN1, TAN1, TIF6, CYC2, CTK2, MRP1, BUD27, ADE13, YEL025C, MUP1, MNT3, RPL12B,
HIF1, DRE2, SGE1, SKA1, MIA40, TRS130, PIC2, CBP4, HER1, RPL3, ERG25, ZNG1, PDR15, GAS2, NMA111, RCO1, RPL14B, EFM1, SNL1, BUD22, ATG26, LAM4, SEC22, NOP58, PDR18,
HXT1, IMD3, VRL1, MNN1, ECM29, GSP1, STH1, JEM1, CKA1, MRC1, ERV14, RPL21A, GUA1, MET17, DHH1, SAK1, YLF2, RPS19B, ESA1, YET3, SLF1, RPN10, GRS1, RPS3, GIS1,
YDR061W, RPL20A, SLY1, PAB1, TSA1, UBX2, RIM15, SOM1, IPI1, ENT5, MAC1, NTA1, ERG12, DPP1, VTC3, VAM7, MTR4, CST26, PHO23, RIC1, SEC20, OAC1, FAB1, NUP159, YOP1,
YPQ2, RSC4, PTC7, SBH1, UBC, TPO3, SAP185, FOL2, ALD6, PGI1, ABF1, PTC4, DOP1, ORC6, SPT23, RPT5, DOT6, ERV41, ERV29, IRC15, SBP1, NMD3, FBA1, RPN2, YEH1,
SWA2, BCK1, HFI1, YMR027W, PDR11, SAS5, YNR048W, YPS6, MCY1, ATG27, SPC3, REV3, ULS1, ACH1, RPL31B, PDS5, RPS16B, BRR2, MBA1, RPA135, PEX28, HSF1, CTI6, KCS1, PEX14,
MTM1, BFR2, TIF5, COG4, YPP1, UBP3, SIN3, CAM1, SND1, CDC43, DLD3, RET3, HSP82, ERG24, RCI37, NAF1, FES1, BRO1, ISW2, TFB3, TRM2, SEC7, DCW1, RTT10, RPS25A,
MDG1, KEI1, CAF40, NPL3, FET5, FIN1, LHS1, PAN6, COP1, PEX29, ALA1

Set: SSB1
